GO term: FtsBL complex
Species: Escherichia coli K-12
Database: Gene Ontology annotations
Description: A protein complex required for prokaryotic cell division (FtsZ-dependent cytokinesis). Part of the divisome. Assembled independently of the other divisome components in the cytoplasm prior to transport to the cell septum. In E. coli consists of FtsB and FtsL.
Identifier: GO:1990588
Synonyms: FtsB-FtsL complex
Parent terms: is a divisome complex; part of cytosol; part of FtsQBL complex
Aspect: cellular component
Evidence codes: NAS non-traceable author statement

Genes annotated directly (2):
- ftsL (cell division protein FtsL): part of, NAS PMID:22888013
- ftsB (cell division protein FtsB): part of, NAS PMID:22888013
